Organism: Homo sapiens
Source: Human Phenotype Ontology gene annotations

Genes with this phenotype in their diseases (1):
- KRT5 (keratin 5): Epidermolysis bullosa simplex with circinate migratory erythema (ORPHA:158681, frequent); Epidermolysis Bullosa Simplex 2E with Migratory Circinate Erythema (OMIM:609352, 9/9)

Phenotype: Erythema migrans
An expanding erythematous (red) skin lesion, usually round or oval, by definition at least 5 cm in size (in largest diameter).
Identifier: HP:0031180
Synonyms: Erythema chronicum migrans
Parent terms: is a Erythema
